# regulation of mRNA splicing, via spliceosome

Organism: Homo sapiens
Source: Gene Ontology annotations
Aspect: biological process
Evidence codes: IBA biological aspect of ancestor; IC inferred by curator; IDA direct assay; IEA electronic annotation; IMP mutant phenotype; ISS sequence or structural similarity; TAS traceable author statement

Any process that modulates the frequency, rate or extent of mRNA splicing via a spliceosomal mechanism.

Genes annotated directly (27):
- SRPK1 (SRSF protein kinase 1): involved in, TAS PMID:21205200
- RBM23 (RNA binding motif protein 23): involved in, IDA PMID:15694343; IBA
- JMJD6 (jumonji domain containing 6, arginine demethylase and lysine hydroxylase): involved in, IMP PMID:19574390; IEA
- SRSF10 (serine and arginine rich splicing factor 10): involved in, IDA PMID:26876937
- CDK11A (cyclin dependent kinase 11A): involved in, IDA PMID:36104565; IDA PMID:38059508; IBA; IEA
- YTHDC1 (YTH N6-methyladenosine RNA binding protein C1): involved in, IDA PMID:26876937; IDA PMID:28984244
- QKI (QKI, KH domain containing RNA binding): involved in, IDA PMID:27029405; IDA PMID:31331967; IDA PMID:34428287; ISS; 2 more
- H1-2 (H1.2 linker histone, cluster member): involved in, IDA PMID:37922872
- CCNL1 (cyclin L1): involved in, IDA PMID:38059508; IEA
- SRPK2 (SRSF protein kinase 2): involved in, TAS PMID:21205200
- KHDRBS3 (KH RNA binding domain containing, signal transduction associated 3): involved in, IEA
- KHDRBS2 (KH RNA binding domain containing, signal transduction associated 2): involved in, IEA
- CDK11B (cyclin dependent kinase 11B): involved in, IDA PMID:36104565; IDA PMID:38059508; IBA; IEA
- TIA1 (TIA1 cytotoxic granule associated RNA binding protein): involved in, IDA PMID:11106748; IDA PMID:7488725
- SAP30BP (SAP30 binding protein): involved in, IDA PMID:38059508
- SRRM1 (serine and arginine repetitive matrix 1): involved in, IBA
- LARP7 (La ribonucleoprotein 7, transcriptional regulator): involved in, IMP PMID:32017898; IEA
- H1-3 (H1.3 linker histone, cluster member): involved in, IDA PMID:37922872
- CCNL2 (cyclin L2): involved in, IDA PMID:36104565; IDA PMID:38059508; IEA
- METTL16 (methyltransferase 16, RNA N6-adenosine): involved in, IDA PMID:28525753
- CWC22 (CWC22 spliceosome associated protein): involved in, IC PMID:11991638
- HNRNPK (heterogeneous nuclear ribonucleoprotein K): involved in, IBA
- SRSF3 (serine and arginine rich splicing factor 3): involved in, IDA PMID:26876937; IDA PMID:32440474
- RBM20 (RNA binding motif protein 20): involved in, IMP PMID:26604136; IMP PMID:27496873; IDA PMID:30948719; IMP PMID:32840935
- SON (SON DNA and RNA binding protein): involved in, IDA PMID:21504830; IBA
- KHDRBS1 (KH RNA binding domain containing, signal transduction associated 1): involved in, IEA
- RBM39 (RNA binding motif protein 39): involved in, IDA PMID:15694343; IMP PMID:28302793; IMP PMID:28437394

Further genes annotated to more specific terms (87):
- MAGOH (mago homolog, exon junction complex subunit)
- RBM5 (RNA binding motif protein 5)
- HNRNPA1 (heterogeneous nuclear ribonucleoprotein A1)
- DDX17 (DEAD-box helicase 17)
- SNW1 (SNW domain containing 1)
- REST (RE1 silencing transcription factor)
- NUP98 (nucleoporin 98 and 96 precursor)
- RBM15 (RNA binding motif protein 15)
- SRSF1 (serine and arginine rich splicing factor 1)
- RBFOX2 (RNA binding fox-1 homolog 2)
- STH (saitohin)
- RBM11 (RNA binding motif protein 11)
- U2AF2 (U2 small nuclear RNA auxiliary factor 2)
- TRA2B (transformer 2 beta homolog)
- CELF5 (CUGBP Elav-like family member 5)
- SNRPD2 (small nuclear ribonucleoprotein D2 polypeptide)
- SAP18 (Sin3A associated protein 18)
- C1QBP (complement C1q binding protein)
- RBM25 (RNA binding motif protein 25)
- SFSWAP (splicing factor SWAP)
- PUF60 (poly(U) binding splicing factor 60)
- SNRPD1 (small nuclear ribonucleoprotein D1 polypeptide)
- RPS6KB1 (ribosomal protein S6 kinase B1)
- RBM15B (RNA binding motif protein 15B)
- RBM8A (RNA binding motif protein 8A)
- NOVA1 (NOVA alternative splicing regulator 1)
- RBM24 (RNA binding motif protein 24)
- FMR1 (fragile X messenger ribonucleoprotein 1)
- WTAP (WT1 associated protein)
- SRSF8 (serine and arginine rich splicing factor 8)
- CELF2 (CUGBP Elav-like family member 2)
- SRSF7 (serine and arginine rich splicing factor 7)
- SRSF5 (serine and arginine rich splicing factor 5)
- SNRPF (small nuclear ribonucleoprotein polypeptide F)
- RBM4 (RNA binding motif protein 4)
- AAR2 (AAR2 splicing factor)
- THUMPD2 (THUMP domain 2 tRNA and snRNA guanosine methyltransferase)
- NOVA2 (NOVA alternative splicing regulator 2)
- NCBP1 (nuclear cap binding protein subunit 1)
- RBFOX3 (RNA binding fox-1 homolog 3)
- SNRPD3 (small nuclear ribonucleoprotein D3 polypeptide)
- THRAP3 (thyroid hormone receptor associated protein 3)
- RBMX (RNA binding motif protein X-linked)
- RBFOX1 (RNA binding fox-1 homolog 1)
- DDX5 (DEAD-box helicase 5)
- SRRM4 (serine/arginine repetitive matrix 4)
- PRPF8 (pre-mRNA processing factor 8)
- RNPS1 (RNA binding protein with serine rich domain 1)
- SRSF4 (serine and arginine rich splicing factor 4)
- CELF3 (CUGBP Elav-like family member 3)
- HNRNPU (heterogeneous nuclear ribonucleoprotein U)
- CLNS1A (chloride nucleotide-sensitive channel 1A)
- RBPMS (RNA binding protein, mRNA processing factor)
- ARGLU1 (arginine and glutamate rich 1)
- RBM7 (RNA binding motif protein 7)
- TIAL1 (TIA1 cytotoxic granule associated RNA binding protein like 1)
- PCBP4 (poly(rC) binding protein 4)
- SRSF6 (serine and arginine rich splicing factor 6)
- HNRNPL (heterogeneous nuclear ribonucleoprotein L)
- RBMY1A1 (RNA binding motif protein Y-linked family 1 member A1)
- PRDX6 (peroxiredoxin 6)
- ACIN1 (apoptotic chromatin condensation inducer 1)
- DYRK1A (dual specificity tyrosine phosphorylation regulated kinase 1A)
- ARB2A (ARB2 cotranscriptional regulator A)
- ZBTB7A (zinc finger and BTB domain containing 7A)
- RBM4B (RNA binding motif protein 4B)
- SNRPB (small nuclear ribonucleoprotein polypeptides B and B1)
- NSRP1 (nuclear speckle splicing regulatory protein 1)
- SMU1 (SMU1 DNA replication regulator and spliceosomal factor)
- CELF4 (CUGBP Elav-like family member 4)
- RBM47 (RNA binding motif protein 47)
- BANP (BTG3 associated nuclear protein)
- SRSF12 (serine and arginine rich splicing factor 12)
- CELF1 (CUGBP Elav-like family member 1)
- CELF6 (CUGBP Elav-like family member 6)
- DAZAP1 (DAZ associated protein 1)
- EFTUD2 (elongation factor Tu GTP binding domain containing 2)
- SRSF2 (serine and arginine rich splicing factor 2)
- PTBP1 (polypyrimidine tract binding protein 1)
- RBPMS2 (RNA binding protein, mRNA processing factor 2)
- SNRNP200 (small nuclear ribonucleoprotein U5 subunit 200)
- WDR77 (WD repeat domain 77)
- RBM14 (RNA binding motif protein 14)
- SNRPG (small nuclear ribonucleoprotein polypeptide G)
- SNRPE (small nuclear ribonucleoprotein polypeptide E)
- SRSF9 (serine and arginine rich splicing factor 9)
- PRMT5 (protein arginine methyltransferase 5)

Identifier: GO:0048024
Synonyms: regulation of nuclear mRNA splicing, via spliceosome
Parent terms: is a regulation of RNA splicing; is a regulation of mRNA processing
Regulates: regulates mRNA splicing, via spliceosome
Child terms with annotated genes: regulation of alternative mRNA splicing, via spliceosome (69); negative regulation of mRNA splicing, via spliceosome (27); positive regulation of mRNA splicing, via spliceosome (15)
